Relations of Homo sapiens KCNJ15 in curated interaction databases, through Pathway Commons

KCNJ15 interacts with ACTB (IntAct) [PMID 31585087]; BCR (IntAct) [PMID 31585087]; CTNNB1 (BIND) [PMID 15304487]; DENND4A (BIND) [PMID 14980218]; E2F4 (BIND) [PMID 15525513, 15782160]; EGFR (IntAct) [PMID 31585087]; ESR1 (BIND) [PMID 15304487, 15345050, 16009131]; FGR (IntAct) [PMID 31585087]; FOXA1 (BIND) [PMID 16009131]; GAB2 (IntAct) [PMID 31585087]; H3-4 (BIND) [PMID 15680324]; H4C1 (BIND) [PMID 15345777]; H4C11 (BIND) [PMID 15345777]; H4C12 (BIND) [PMID 15345777]; H4C13 (BIND) [PMID 15345777]; H4C14 (BIND) [PMID 15345777]; H4C15 (BIND) [PMID 15345777]; H4C16 (BIND) [PMID 15345777]; H4C2 (BIND) [PMID 15345777]; H4C3 (BIND) [PMID 15345777]; H4C4 (BIND) [PMID 15345777]; H4C5 (BIND) [PMID 15345777]; H4C6 (BIND) [PMID 15345777]; H4C8 (BIND) [PMID 15345777]; H4C9 (BIND) [PMID 15345777].
KCNJ15 interacts with HEATR6 (BIND) [PMID 16009131]; IL16 (HPRD) [PMID 10479680]; KCNJ16 (HPRD) [PMID 11306656]; KCNJ2 (IntAct/BioGRID) [PMID 32296183]; KCNJ5 (IntAct/BioGRID) [PMID 32296183]; LMO7 (IntAct) [PMID 31585087]; MAPK13 (IntAct) [PMID 31585087]; MAPK8 (IntAct) [PMID 31585087]; MED1 (BIND) [PMID 15989967]; MED11 (BIND) [PMID 15989967]; MED19 (BIND) [PMID 15989967]; MED21 (BIND) [PMID 15989967]; MED25 (BIND) [PMID 15989967]; MTOR (BioGRID) [PMID 12796477]; OSMR (BioGRID) [PMID 33961781]; PADI4 (BIND) [PMID 15345777]; PATJ (HPRD) [PMID 9647694]; POLR2A (BIND) [PMID 15899964, 16009131]; PRP4K (IntAct) [PMID 31585087]; RBL2 (BIND) [PMID 15525513]; SH2B1 (IntAct) [PMID 24396070]; SHANK3 (IntAct) [PMID 31585087]; SNTA1 (BioGRID) [PMID 15123239]; SP1 (BIND) [PMID 14980218]; STAT2 (IntAct) [PMID 31585087].
KCNJ15 interacts with TAF1 (BIND) [PMID 15899964]; TBC1D9B (IntAct) [PMID 31585087]; TNS2 (IntAct) [PMID 31585087]; TP53 (BIND) [PMID 14980218]; WDR1 (IntAct) [PMID 31585087]; ZAP70 (IntAct) [PMID 31585087].